Organism: Homo sapiens
Source: miEAA, miRTarBase mature

microRNAs (5):
- hsa-miR-25-3p
- hsa-miR-26b-5p
- hsa-miR-138-5p
- hsa-let-7b-5p
- hsa-miR-186-5p

microRNA set: NVL
